temporal arteritis
Caenorhabditis elegans, Alliance of Genome Resources disease annotations

A central nervous system vasculitis that is characterized by inflammation of the lining of arteries, often arteries in the head.

Identifier: DOID:13375
Synonyms: cranial arteritis; giant cell aortic arteritis; giant cell aortitis; Giant Cell Aortitis, Horton's; Giant Cell Arteritis; Horton's Disease
Parent terms: is a autoimmune disease of central nervous system; is a autoimmune disease of cardiovascular system; is a central nervous system vasculitis; is a primary immunodeficiency disease; is a Arteritis; is a vascular skin disease
Evidence codes: IEA electronic annotation

Associated genes (13):
- chil-17 (GH18 domain-containing protein): marker via orthology, IEA based on CHI3L1 (Hsa)
- K03B8.6 (uncharacterized protein): implicated via orthology, IEA based on MMP9 (Hsa)
- ptpn-22 (Protein-tyrosine-phosphatase): implicated via orthology, IEA based on PTPN22 (Hsa)
- chil-13 (GH18 domain-containing protein): marker via orthology, IEA based on CHI3L1 (Hsa)
- chil-18 (GH18 domain-containing protein): marker via orthology, IEA based on CHI3L1 (Hsa)
- chil-11 (GH18 domain-containing protein): marker via orthology, IEA based on CHI3L1 (Hsa)
- chil-2 (GH18 domain-containing protein): marker via orthology, IEA based on CHI3L1 (Hsa)
- cht-1 (putative endochitinase): marker via orthology, IEA based on CHI3L1 (Hsa)
- chil-23 (GH18 domain-containing protein): marker via orthology, IEA based on CHI3L1 (Hsa)
- chil-8 (GH18 domain-containing protein): marker via orthology, IEA based on CHI3L1 (Hsa)
- chil-15 (GH18 domain-containing protein): marker via orthology, IEA based on CHI3L1 (Hsa)
- zmp-5 (Peptidase metallopeptidase domain-containing protein): implicated via orthology, IEA based on MMP2 (Hsa)
- chil-24 (GH18 domain-containing protein): marker via orthology, IEA based on CHI3L1 (Hsa)
